Organism: Homo sapiens
Source: Enrichr library Jensen TISSUES
Set type: genes or proteins expressed in a tissue or cell type
Resource: http://tissues.jensenlab.org/

Genes (16):
ABCA12, CERS3, ESYT1, FLG, FREM1, FYB1, GRHL1, GRHL3, IRF6, KLF17, KPRP, KRTAP1-3, LMAN1L, LORICRIN, PCDH18, PYDC1

Set: Periderm
